Cell type: Adipose-derived stromal cell, Subcutaneous adipose tissue
Species: Homo sapiens
Database: CellMarker 2.0
Cell Ontology: CL:0000499
Papers: Identification of specific cell-surface markers of adipose-derived stem cells from subcutaneous and visceral fat depots. Stem cell reports 2014 (PMID 24527391)
Tissue: Subcutaneous adipose tissue
Condition: normal

Marker genes (2):
- MME (membrane metalloendopeptidase): reported as CD10; experiment (PMID 24527391)
- THBD (thrombomodulin): reported as CD141; experiment (PMID 24527391)
